# myofibril assembly

Organism: Macaca mulatta
Source: Gene Ontology annotations
Aspect: biological process
Evidence codes: IBA biological aspect of ancestor; IEA electronic annotation

Formation of myofibrils, the repeating units of striated muscle.

Genes annotated directly (1):
- KLHL41 (kelch like family member 41): involved in, IEA

Genes annotated directly: involved in, IBA (11):
- FLII (FLII actin remodeling protein)
- LMOD1 (leiomodin 1)
- LMOD2 (leiomodin 2)
- LMOD3 (leiomodin 3)
- MYL9 (myosin light chain 9)
- NEURL2 (neuralized E3 ubiquitin protein ligase 2)
- PGM5 (phosphoglucomutase 5)
- TMOD1 (tropomodulin 1)
- TMOD2 (tropomodulin 2)
- TMOD3 (tropomodulin 3)
- TMOD4 (tropomodulin 4)

Further genes annotated to more specific terms (40):
A0A5F8AMX2 ACTA1 ACTN1 ACTN2 CASQ1 CASQ2 CFLAR CSRP2 CSRP3 F7GPG9 FHOD3 FLNC IGSF22 KRT19 MYBPC1 MYBPC2 MYBPC3 MYBPH MYOM1 MYOM2 MYOM3 MYOZ1 MYOZ2 MYOZ3 MYPN
NDST1 NEBL NRAP PDGFRA PDGFRB PLEC PROX1 SIX4 SYNPO2 SYNPO2L TNNT1 TNNT2 TNNT3 TTN WDR1

Identifier: GO:0030239
Parent terms: is a cellular component assembly involved in morphogenesis; is a actomyosin structure organization; is a supramolecular fiber organization; is a membraneless organelle assembly; part of striated muscle cell development
Child terms with annotated genes: skeletal myofibril assembly (6); sarcomere organization (35); sarcomerogenesis (1); cardiac myofibril assembly (8); striated muscle myosin thick filament assembly (1)
